# sterile multifocal osteomyelitis with periostitis and pustulosis

Organism: Homo sapiens
Source: GenCC gene-disease validity submissions

Genes (1):
- IL1RN (interleukin 1 receptor antagonist): moderate (autosomal recessive, Ambry Genetics); strong (autosomal recessive, Genomics England PanelApp); strong (autosomal recessive, Labcorp Genetics (formerly Invitae)) PMID:15578092 PMID:19494218; supportive (autosomal recessive, Orphanet) PMID:19494218; 1 more

Identifier: MONDO:0013021
